GO0031957 very long chain fatty acid coa ligase activity
Homo sapiens, miEAA, miRWalk GO mature

microRNAs (12):
hsa-let-7b-5p hsa-miR-1-3p hsa-miR-155-5p hsa-miR-16-5p hsa-miR-23a-3p hsa-miR-26b-5p hsa-miR-30a-5p hsa-miR-30d-5p hsa-miR-335-5p hsa-miR-34a-5p hsa-miR-375-3p hsa-miR-378a-3p
